tympanum
Homo sapiens, Harmonizome dataset TISSUES Text-mining Tissue Protein Expression Evidence Scores

The major portion of the middle ear (auris media), consisting of a narrow air-filled cavity in the temporal bone that contains the auditory ossicles. It communicates with the mastoid air cells and the mastoid antrum via the aditus and with the nasopharynx via the auditory tube. The middle ear and the tympanic cavity were formerly regarded as being synonymous. (BRENDA Tissue and Enzyme Source Ontology, BTO_0002098)

Set type: tissue
Association: protein-tissue associations from automated text-mining of biomedical literature
Measurement: association by text-mining

Genes (43):
A1BG, TRIM71, ESYT1, PATE1, CTNS, ELL, PGRMC1, EYA1, PLS1, CD79A, TRIM37, CRLF1, DEFB1, LTF, NOTCH1, ENO2, ATM, KCNJ10, CLDN3, SARS1, PPY, FBXO17, CSK, LYZ, CHGA,
TES, GJB2, KCNQ1, NOS1, GDF5, BMP2, AQP1, SAA1, RICTOR, SYP, NOG, GLB1, TAC1, TPH1, SOD2, PAX2, PRTN3, PTGDS
